Organism: Homo sapiens
Source: DisGeNET, all sources
Class: Disease or Syndrome

Score 0.3 or more (1):
VWF

Score below 0.1, mostly text-mined (10):
- F8 (coagulation factor VIII)
- BAAT (bile acid-CoA:amino acid N-acyltransferase)
- COX8A (cytochrome c oxidase subunit 8A)
- NHS (NHS actin remodeling regulator)
- SELP (selectin P)
- TBX1 (T-box transcription factor 1)
- VEGFA (vascular endothelial growth factor A)
- SACM1L (SAC1 like phosphatidylinositide phosphatase)
- GP6 (glycoprotein VI platelet)
- ANO2 (anoctamin 2)

Disease: von Willebrand Disease, Type 3
UMLS: C1264041
